Organism: Escherichia coli K-12
Source: Gene Ontology annotations
Aspect: molecular function
Evidence codes: IGI genetic interaction; NAS non-traceable author statement

Genes annotated directly (3):
- cusA (copper/silver export system RND permease): enables, IGI with cueO PMID:11222619; IGI with cueO PMID:12813074
- cusC (copper/silver export system outer membrane channel): enables, IGI with cueO PMID:12813074
- cusB (copper/silver export system membrane fusion protein): enables, IGI with cueO PMID:12813074

Complexes and other annotated entities (1):
- Cus cation efflux complex: enables, NAS PMID:12813074

GO term: copper ion transmembrane transporter activity
Enables the transfer of copper (Cu) ions from one side of a membrane to the other.
Identifier: GO:0005375
Parent terms: is a transition metal ion transmembrane transporter activity
